# ZNF169 (zinc finger protein 169)

Organism: Homo sapiens
Source: ChEA3 tissue library, fibroblast
Content: genes co-expressed with the factor in samples of this tissue

Co-expressed genes (300):
IKZF3 CEACAM22P RP11-307A17.2 FAM221A PRRG4 TCF23 FAM227A AC156455.2 CFAP97D1 AC110926.4 LPO TSLIG3C C4BPB ABHD1 STMND1 C2orf81 CTCFL HAMP DNAAF1 GYG2P1 CCL22 ATP1A4 IYD SYTL1 SLFN12L
TBC1D27P MEFV KIR3DX1 SEC14L4 RP11-153M7.3 VAV1 OPRD1 CLEC7A WNT9B FCAR C5AR1 CD300LG CR1 EYS MYO1F SIDT1 ANKRD45 SPN RPS6KA5 NLRP12 TERB1 YWHAQP5 ANKLE1 RP11-231P20.2 FCRL2
CTB-134H23.3 TAS2R4 NOS2P3 MDS2 RP11-551L14.4 ZNF793 ZNF785 ZNF321P DIRAS2 ARL11 RPS6KL1 PDE6A PTPN7 LRG1 AC016712.1 BCL2L15 COL28A1 TNFRSF9 ZNF713 CFAP92 CFAP107 NYAP2 CA5A AL353898.1 MAB21L3
TMEM105 MAPT ZNF556 FAM153B GGT6 PCDHA4 RP1L1 PSPN SERPINA10 SLC14A2 ZNF665 RP5-1000K24.2 TMEM266 CA6 RASSF6 SPATA6L CFAP221 TRPM8 MYLK3 MPV17L CYP17A1 TRPM6 NOS1 RNF125 SLC47A1
TOGARAM2 DCDC1 TMEM145 SLC13A5 ZC3H12D CATSPERG LRMDA ST18 ZNF383 CCDC88B SLC30A2 GNG7 KIF6 ZNF716 HINFP LILRB1 RP11-515E23.1 NCMAP LY9 CTC-281F24.3 SLC26A8 RP11-44D5.1 ONECUT3 PTCHD1 TRIM73
KCNA7 RASGRP3 ASB18 KCNE1 AGXT LINC02898 PTGES3L ZNF345 RP11-74M13.4 SLC25A34 PRR19 ZNF843 CCDC122 PRSS40A ATP10B BNIP3P28 MAP4K1 ETF1P2 SACK1F REXO1L1P DHODH FAM9C SPACA6 CYP2B7P SIGLEC8
ZNF506 CYP1A2 DGKB IGHVII-30-43 SULT2A1 RP11-339B9.1 GP2 ARHGAP15 NR5A2 ZBTB8B TNFSF14 MZB1 RP11-583F2.1 CATSPERB CCDC27 PLEKHD1 XKR9 GLIPR1L2 WDR97 ADGRG2 TASL SDR42E1 MCF2L2 ZIM3 GPR12
CCDC30 LILRA6 CNKSR3 HTN1 EPB41L4A FBXW10 ATP6V0D2 SLC36A2 MORN3 SCART1 HERC2P5 RHBDL2 CFAP69 ACOT11 CD22 HERC2P8 CCDC57 TRIM58 SFTPB ZNF674 ATCAY SMPD3 LRRC57 RP11-536C10.3 APOC1P1
STRC MRPS17P1 PLEKHM1P1 SLC19A3 HRH4 VSIG1 ZNF157 STAP2 DUOX1 RP11-809N15.3 PGM5P2 BORCS8 RP13-198D9.4 MTCO1P25 SH2D3A UGT2A1 SLC7A9 LINC02210 WDR93 POU2AF1 RP11-382D8.5 SNX29P2 KLRD1 NIBAN3 PCDHGA8
HYAL4 PYGM CIMIP5 NIM1K CYP46A1 C6orf163 INGX SIGLEC10 KLK10 CYTH4 ASPA MYCBPAP CLEC4M RNFT2 PKD1L2 RP11-1348G14.1 GABPB2 RSPH10B FGD5P1 LDHAL6CP PINLYP IL23R RSPH10B2 AL645728.1 FUT6
HELB CYP4F8 TLCD3B RP11-169L17.3 SLC22A11 RP11-624J6.2 CTD-2521M24.4 FRMPD3 BICDL1 TTYH1 OR4A14P FN3K HSD17B13 CTB-159G17.3 RP11-58E21.1 CABP4 UNC13C GPR82 DMC1 ZFP14 GADL1 AC008565.1 ZDHHC8BP RP11-52B19.10 AC074019.2
AL365202.1 FRRS1L L2HGDH MANSC1 CD84 ZKSCAN3 UGT1A1 RPS6P20 AKR1B15 FAM47E VWA5B1 MRLN AC063976.7 RENBP BCAS4 TMC8 GNRHR2 KCNB1 ESR2 C2orf92 IGSF6 VENTXP4 NLRP11 SLC52A1 CACNG8
